Organism: Homo sapiens
Source: Rat Genome Database disease ontology annotations
Evidence codes: EXP inferred from experiment; IAGP association of genotype and phenotype; ISS sequence or structural similarity

Genes annotated directly (3):
- CNTNAP1 (contactin associated protein 1): IAGP from ClinVar PMID:25741868
- EGR2 (early growth response 2): EXP from CTD; IAGP from OMIM; IAGP from ClinVar PMID:12736090; 4 more
- MPZ (myelin protein zero): IAGP from ClinVar PMID:10071056; IAGP from ClinVar PMID:10399750; IAGP from ClinVar PMID:12805115; 1 more

Disease: congenital hypomyelinating neuropathy 1
A congenital hypomyelinating neuropathy that has material basis in homozygous or heterozygous mutation in the EGR2 gene on chromosome 10q21.
Identifier: DOID:0110195
Synonyms: Charcot-Marie-Tooth disease, demyelinating, type 4E; Charcot-Marie-Tooth disease type 4E; Charcot-Marie-Tooth Neuropathy, Type 4e; CHN1; CMT4E; Hypomyelination, severe congenital
Parent terms: is a Charcot-Marie-Tooth disease type 4; is a autosomal dominant disease; is a autosomal recessive disease; is a congenital hypomyelinating neuropathy
